GO term: histone demethylase activity
Species: Xenopus tropicalis
Database: Gene Ontology annotations
Description: Catalysis of the removal of a methyl group from a histone.
Identifier: GO:0032452
Parent terms: is a protein demethylase activity; is a histone modifying activity
Child terms with annotated genes: histone H3 demethylase activity (25); histone H4 demethylase activity (2)
Aspect: molecular function
Evidence codes: IBA biological aspect of ancestor; IEA electronic annotation

Genes annotated directly (1):
- kdm6a (lysine demethylase 6A): enables, IEA

Genes annotated directly: enables, IBA (5):
phf8 kdm7a kdm2b phf2 fbxl19

Shown not to apply (1):
- jarid2 (jumonji and AT-rich interaction domain containing 2): enables, IBA

Further genes annotated to more specific terms (23):
kdm3b jmjd6 LOC116406982 LOC116406476 kdm5c kdm2a riox2 kdm1a kdm4b kdm6b kdm1b kdma5l LOC116406495 kdm5a kdm4a jmjd1c LOC116406978 kdm5b kdm3a kdm8 riox1 kdm4c LOC101734838
